Debrisoquine
Homo sapiens, DSigDB

Evidence: text mining of abstracts

Genes named with it (2):
- CYGB (cytoglobin): PMID 22399238, 21976621, 21107456, 22765278, 21679010
- CYP2C8 (cytochrome P450 family 2 subfamily C member 8): PMID 21135868, 22399238, 24279852, 22675558, 20610883, 20610883
